# protein localization to centriolar satellite

Organism: Bos taurus
Source: Gene Ontology annotations
Aspect: biological process
Evidence codes: IEA electronic annotation

A process in which a protein is transported to, or maintained in, a location within a centriolar satellite.

Genes annotated directly (1):
- LRRC45 (leucine rich repeat containing 45): involved in, IEA

Identifier: GO:0120329
Synonyms: protein localisation to centriolar satellite
Parent terms: is a protein localization to centrosome
